# PTCHD1

Organism: Homo sapiens
Source: miEAA, miRTarBase mature

microRNAs (62):
hsa-miR-128-3p, hsa-miR-150-5p, hsa-miR-18a-5p, hsa-miR-18b-5p, hsa-miR-1908-5p, hsa-miR-1915-3p, hsa-miR-20b-3p, hsa-miR-2114-5p, hsa-miR-2116-3p, hsa-miR-3178, hsa-miR-3613-3p, hsa-miR-3650, hsa-miR-3675-3p, hsa-miR-4455, hsa-miR-4684-5p, hsa-miR-4711-3p, hsa-miR-4713-5p, hsa-miR-4726-3p, hsa-miR-4735-3p, hsa-miR-4796-5p, hsa-miR-511-3p, hsa-miR-532-3p, hsa-miR-548a-3p, hsa-miR-548a-5p, hsa-miR-548ab,
hsa-miR-548ad-5p, hsa-miR-548ae-5p, hsa-miR-548ak, hsa-miR-548am-5p, hsa-miR-548ap-5p, hsa-miR-548aq-5p, hsa-miR-548ar-3p, hsa-miR-548ar-5p, hsa-miR-548as-5p, hsa-miR-548au-5p, hsa-miR-548ay-5p, hsa-miR-548az-3p, hsa-miR-548b-5p, hsa-miR-548bb-5p, hsa-miR-548c-5p, hsa-miR-548d-5p, hsa-miR-548e-3p, hsa-miR-548f-3p, hsa-miR-548h-5p, hsa-miR-548i, hsa-miR-548j-5p, hsa-miR-548n, hsa-miR-548o-5p, hsa-miR-548w, hsa-miR-548y,
hsa-miR-5582-3p, hsa-miR-5588-3p, hsa-miR-559, hsa-miR-574-5p, hsa-miR-6499-5p, hsa-miR-663a, hsa-miR-6764-5p, hsa-miR-6787-5p, hsa-miR-6804-3p, hsa-miR-6840-3p, hsa-miR-6867-5p, hsa-miR-8485
